RNA polymerase II transcription factor complex
Mus musculus, miEAA, miRPathDB GO Cellular component mature

microRNAs (2):
mmu-miR-3078-5p mmu-miR-210-3p
